Organism: Homo sapiens
Source: Harmonizome dataset DisGeNET Gene-Disease Associations
Set type: disease
Association: gene-disease associations curated from genetic association studies
Measurement: genetic association by data aggregation from genome-wide association and other genetic association studies

Genes (76):
ADA, ALK, ATAD1, BCL10, BCL2, BCL6, BHMT, BRAF, BTK, CASP10, CASP3, CBS, CCT4, CD9, CDKN2A, CHEK2, CHP1, CLTA, CSF2, CSF3, CXCL8, CYP2E1, DCK, EPHX1, EZH2,
FPGS, GUCA1B, GUCY2D, HDAC9, HLA-DRB1, HNMT, HSPA4, HSPA8, IFNA2, IFNB1, IGH, IL10, IL1B, IL4, IRF4, LIF, LMNB1, LOC102723407, LOC102724971, MTHFR, MYC, NCAM1, NDRG2, NR3C1, NRSN1,
PDLIM7, PLG, PRF1, PTPRC, RAD54B, RAD54L, RARA, RFXANK, RNASEL, RTEL1, SCAPER, SERPINB2, SHMT1, SIRPB1, SLC35B2, SOD2, SOX10, STAT3, TFRC, TMED2, TNF, TNFRSF8, TP53, TPPP, TYMS,
VIM

Set: Reticulosarcoma
OMIM mapping confirmed by DO. [SN]. (Human Disease Ontology, DOID_8538)
Link: https://www.disgenet.org/browser/0/1/0/C0024302
